# spindle midzone assembly

Organism: Rattus norvegicus
Source: Gene Ontology annotations
Aspect: biological process
Evidence codes: IEA electronic annotation; ISO sequence orthology

The cell cycle process in which aggregation, arrangement and bonding together of a set of components to form the spindle midzone. The spindle midzone is the area in the center of the spindle where the spindle microtubules from opposite poles overlap.

Genes annotated directly (2):
- Ccdc69 (coiled-coil domain containing 69): involved in, ISO
- Lzts2 (leucine zipper tumor suppressor 2): involved in, IEA

Further genes annotated to more specific terms (8):
- Aurkb (aurora kinase B)
- Incenp (inner centromere protein)
- Kif23 (kinesin family member 23)
- Kif4a (kinesin family member 4A)
- Map10 (microtubule-associated protein 10)
- Mlh1 (mutL homolog 1)
- Prc1 (protein regulator of cytokinesis 1)
- Racgap1 (Rac GTPase-activating protein 1)

Identifier: GO:0051255
Synonyms: spindle midzone biogenesis; spindle midzone biosynthesis; spindle midzone formation
Parent terms: is a microtubule-based process; is a cell cycle process; is a cellular component assembly; part of spindle assembly
Child terms with annotated genes: mitotic spindle midzone assembly (6); meiotic spindle midzone assembly (2)
